multiple sclerosis
Homo sapiens, DISEASES (Jensen lab), knowledge channel; confidence from 1 to 5

A demyelinating disease that involves damage to the fatty myelin sheaths around the axons of the brain and spinal cord resulting in demyelination and scarring.

Identifier: DOID:2377
Synonyms: acute fulminating multiple sclerosis; disseminated sclerosis; generalized multiple sclerosis; insular sclerosis; MS; MS (Multiple Sclerosis)
Parent terms: is a Demyelinating Autoimmune Diseases, CNS

Genes annotated directly: confidence 5, MedlinePlus (5):
CYP27B1, HLA-DRB1, IL2RA, IL7R, TNFRSF1A
